positive regulation of behavior
Canis lupus familiaris, Gene Ontology annotations

Any process that activates or increases the frequency, rate or extent of behavior, the internally coordinated responses (actions or inactions) of whole living organisms (individuals or groups) to internal or external stimuli.

Identifier: GO:0048520
Synonyms: up regulation of behavior; up-regulation of behavior; upregulation of behavior
Parent terms: is a regulation of behavior; is a positive regulation of multicellular organismal process
Regulates: positively regulates behavior
Child terms with annotated genes: positive regulation of circadian sleep/wake cycle, wakefulness (1); positive regulation of circadian sleep/wake cycle, sleep (1); positive regulation of feeding behavior (4); positive regulation of behavioral fear response (2)
Aspect: biological process
Evidence codes: IEA electronic annotation

Genes annotated directly (1):
- STRA6 (signaling receptor and transporter of retinol STRA6): involved in, IEA

Further genes annotated to more specific terms (8):
GHRL, OPN3, NR4A3, CFAP20, NLGN1, DRD2, GRP, AGRP
